# axonemal central apparatus

Organism: Mus musculus
Source: Gene Ontology annotations
Aspect: cellular component
Evidence codes: IBA biological aspect of ancestor; IDA direct assay; IGI genetic interaction; IMP mutant phenotype

Part of the 9+2 axoneme, that occurs in most motile cilia, consisting of the pair of two single central microtubules and their associated structures which include the central pair projections, the central pair bridges linking the two tubules, and the central pair caps which are attached to the distal or plus ends of the microtubules.

Genes annotated directly (8):
- Spef1 (sperm flagellar 1): located in, IDA PMID:30535028
- Mycbpap (MYCBP associated protein): located in, IDA PMID:39092789
- Spag6l (sperm associated antigen 6-like): located in, IGI with Spag16 (part of sperm) PMID:17699735
- Spag16 (sperm associated antigen 16): is active in, IBA | located in, IDA (part of sperm) PMID:12391165; IMP (part of sperm) PMID:17699735
- Cfap65 (cilia and flagella associated protein 65): located in, IDA PMID:39853433
- Spag17 (sperm associated antigen 17): is active in, IBA | located in, IDA (part of sperm) PMID:15827353; IMP (part of epithelium) PMID:23418344
- Hydin (HYDIN, axonemal central pair apparatus protein): located in, IDA PMID:30535028
- Cfap70 (cilia and flagella associated protein 70): located in, IDA PMID:39853433

Further genes annotated to more specific terms (2):
- Cfap69 (cilia and flagella associated protein 69)
- Ccdc13 (coiled-coil domain containing 13)

Identifier: GO:1990716
Parent terms: is a cellular anatomical structure; part of axoneme
Child terms with annotated genes: axonemal central pair (1); axonemal central pair projection (2)
